Organism: Homo sapiens
Source: Enrichr library lncHUB lncRNA Co-Expression
Set type: genes whose expression correlates most with the named gene across public RNA-seq samples
Resource: https://amp.pharm.mssm.edu/lnchub/

Genes (99):
ABCC4, ABCC9, ACACA, ACSL1, AFF4, ANTXR2, ARCN1, ARFGAP3, ARID5B, ATP2C1, BMPR2, C1RL, C1S, CCDC186, CCPG1, CD302, CDYL2, COLEC12, CRISPLD2, CTBS, CTSO, DBT, DDI2, DMXL1, DNAJC3,
EIF2AK3, ELL2, ERGIC1, ERN1, FAM114A1, GHR, GOLGA5, GOLGB1, GOLPH3, GUCY1A1, H6PD, HBP1, HDLBP, HERPUD1, HIPK3, HIVEP1, HOMER2, IFNAR1, IL1R1, ITGB1, KLF9, LATS2, LMAN1, LYSMD3, MALT1,
MARCHF7, MCFD2, MFAP3, MIA3, NFIL3, OSBP, PARVA, PCYOX1, PGM3, PRRC1, SCARB2, SEC23IP, SEC24A, SEC24D, SEC31A, SEL1L, SELP, SETD7, SGMS1, SGMS2, SLAIN2, SLC30A4, SLC35E1, SLC45A3, SMIM14,
SORD, SPDYA, SPTY2D1, STAM2, STAT3, STEAP1, STEAP2, STEAP4, STX17, TBC1D8B, TBCEL, TGFBR2, THBS1, TMED7-TICAM2, TMEM87B, TMPRSS2, TRIP11, TUT7, TXNDC16, UBR3, USO1, UTRN, YIPF5, ZNF761

Gene list: IL1R1-AS1
